Organism: Homo sapiens
Source: Enrichr library BioPlex 2017
Set type: proteins that physically interact with the named protein or belong to its complex
Resource: http://bioplex.hms.harvard.edu/

Genes (12):
- APOBEC3D (apolipoprotein B mRNA editing enzyme catalytic subunit 3D)
- CARNMT1 (carnosine N-methyltransferase 1)
- ELAVL2 (ELAV like RNA binding protein 2)
- HIBCH (3-hydroxyisobutyryl-CoA hydrolase)
- NKAPD1 (NKAP domain containing 1)
- NXF1 (nuclear RNA export factor 1)
- PAIP1 (poly(A) binding protein interacting protein 1)
- PARP12 (poly(ADP-ribose) polymerase family member 12)
- RBM4B (RNA binding motif protein 4B)
- SNRNP70 (small nuclear ribonucleoprotein U1 subunit 70)
- ZC3H18 (zinc finger CCCH-type containing 18)
- ZFC3H1 (zinc finger C3H1-type containing)

Gene list: MKRN2
